gonad small WBPhenotype:0001957
Caenorhabditis elegans, WormEnrichr library Phenotypes WormBase 2018

Set type: genes associated with a phenotype

Genes (80):
fasn-1 rpl-17 vha-11 lpin-1 rps-20 sec-23 rps-26 cyb-3 acs-1 copd-1 pas-5 rpl-15 csn-6 rpl-12 rike-1 prg-1 ZC434.4 cmd-1 trcs-2 rps-19 his-61 his-68 rps-23 chs-1 Y48G8AL.7
ubq-2 his-57 mup-4 rpn-6.1 eef-1A.1 sly-1 mpk-1 ran-2 ctps-1 copb-2 rpl-19 chch-3 rps-3A inx-9 rps-9 cdc-25.1 inx-8 lsm-5 vps-4 cdk-1 snr-5 his-65 eif-2beta his-47 rps-8
rps-10 mog-5 rpl-4 rps-5 rpl-13 imb-3 plp-1 rpl-39 rpl-26 fib-1 snr-7 rps-7 cal-6 rpt-4 rpl-31 grl-10 ostb-1 rbx-1 eif-3.I hars-1 erfa-1 rpl-10a inx-14 pas-4 C05C8.7
eif-3.C rab-11.1 rps-27A ned-8 rpl-23A.2
